Disease: amelogenesis imperfecta type 1G
Species: Drosophila melanogaster
Database: Alliance of Genome Resources disease annotations
Description: An amelogenesis imperfecta that has material basis in homozygous or compound heterozygous mutation in the FAM20A gene on chromosome 17q24.
Identifier: DOID:0110066
Synonyms: absent enamel, nephrocalcinosis and apparently normal calcium metabolism; AI1G; AIGFS; amelogenesis imperfecta and gingival fibromatosis syndrome; amelogenesis imperfecta, hypoplastic, with nephrocalcinosis; amelogenesis imperfecta-nephrocalcinosis
Parent terms: is a autosomal recessive disease; is a nephrocalcinosis; is a amelogenesis imperfecta
Evidence codes: IEA electronic annotation

Associated genes (1):
- CG31145 (uncharacterized protein): implicated via orthology, IEA based on FAM20A (Hsa)
